Organism: Homo sapiens
Source: DrugCentral

Targets (4):
- HTR2B (5-hydroxytryptamine receptor 2B): pIC50 4.96; gpcr
- AURKA (aurora kinase A): pIC50 4.68; kinase
- SLC5A7 (solute carrier family 5 member 7): pIC50 4.24; transporter
- HTR2A (5-hydroxytryptamine receptor 2A): pIC50 6.03; gpcr

Compound: sulfadiazine
